GO term: protein-lysine-acetyltransferase activity
Species: Xenopus tropicalis
Database: Gene Ontology annotations
Description: Catalysis of the reaction: L-lysyl-[protein] + acetyl-CoA = N6-acetyl-L-lysyl-[protein] + CoA + H+.
Identifier: GO:0061733
Synonyms: peptide-lysine-acetyltransferase activity; peptide-lysine-N-acetylase activity; peptide-lysine-N-acetyltransferase activity; protein acetylase activity; protein acetyltransferase activity; protein-lysine-N-acetylase activity
Parent terms: is a protein N-acetyltransferase activity
Child terms with annotated genes: histone acetyltransferase activity (16); tubulin N-acetyltransferase activity (1)
Aspect: molecular function
Evidence codes: IBA biological aspect of ancestor; IEA electronic annotation; ISS sequence or structural similarity

Genes annotated directly (4):
- bloc1s1 (biogenesis of lysosomal organelles complex 1 subunit 1): enables, ISS
- esco1 (establishment of sister chromatid cohesion N-acetyltransferase 1): enables, IBA
- esco2 (establishment of sister chromatid cohesion N-acetyltransferase 2): enables, IBA
- naa50 (N(alpha)-acetyltransferase 50, NatE catalytic subunit): enables, ISS; IBA

Genes annotated directly: enables, IEA (14):
gtf2b ncoa3 crebbp ep300 kat7 kat5 naa60 mcm3ap hat1 kat2b kat8 ncoa1 kat2a kat6a

Further genes annotated to more specific terms (6):
- atat1 (alpha tubulin acetyltransferase 1)
- gtf3c4 (general transcription factor IIIC subunit 4)
- ing3 (inhibitor of growth family member 3)
- meaf6 (MYST/Esa1-associated factor 6)
- naa40 (N(alpha)-acetyltransferase 40, NatD catalytic subunit)
- taf1 (TATA-box binding protein associated factor 1)
